Organism: Homo sapiens
Source: Harmonizome dataset HMDB Metabolites of Enzymes
Set type: metabolite
Association: protein-metabolite associations by manual literature curation
Measurement: association by literature curation

Genes (34):
- APOA1 (apolipoprotein A1)
- APOA4 (apolipoprotein A4)
- APOA5 (apolipoprotein A5)
- APOB (apolipoprotein B)
- APOC3 (apolipoprotein C3)
- APOE (apolipoprotein E)
- CD36 (CD36 molecule (CD36 blood group))
- CEL (carboxyl ester lipase)
- CES1 (carboxylesterase 1)
- CETP (cholesteryl ester transfer protein)
- CPT1A (carnitine palmitoyltransferase 1A)
- CPT1B (carnitine palmitoyltransferase 1B)
- CPT2 (carnitine palmitoyltransferase 2)
- DGAT1 (diacylglycerol O-acyltransferase 1)
- DGAT2 (diacylglycerol O-acyltransferase 2)
- LIPA (lipase A, lysosomal acid type)
- LIPC (lipase C, hepatic type)
- LIPE (lipase E, hormone sensitive type)
- LIPF (lipase F, gastric type)
- LIPG (lipase G, endothelial type)
- LPL (lipoprotein lipase)
- MGLL (monoglyceride lipase)
- MOGAT1 (monoacylglycerol O-acyltransferase 1)
- MOGAT2 (monoacylglycerol O-acyltransferase 2)
- MOGAT3 (monoacylglycerol O-acyltransferase 3)
- MTTP (microsomal triglyceride transfer protein)
- P4HB (prolyl 4-hydroxylase subunit beta)
- PLB1 (phospholipase B1)
- PNLIP (pancreatic lipase)
- PNLIPRP1 (pancreatic lipase related protein 1)
- PNLIPRP2 (pancreatic lipase related protein 2 (gene/pseudogene))
- PNPLA3 (patatin like domain 3, 1-acylglycerol-3-phosphate O-acyltransferase)
- PNPLA4 (patatin like domain 4, phospholipase and triacylglycerol lipase)
- SLC27A1 (solute carrier family 27 member 1)

Gene set: TG(22:4(7Z,10Z,13Z,16Z)/18:1(11Z)/20:5(5Z,8Z,11Z,14Z,17Z))
Link: http://www.hmdb.ca/metabolites/HMDB54726
